platelet alpha granule
Homo sapiens, Harmonizome dataset GO Cellular Component Annotations 2025

A secretory organelle found in blood platelets, which is unique in that it exhibits further compartmentalization and acquires its protein content via two distinct mechanisms: (1) biosynthesis predominantly at the megakaryocyte (MK) level (with some vestigial platelet synthesis) (e.g. platelet factor 4) and (2) endocytosis and pinocytosis at both the MK and circulating platelet levels (e.g. fibrinogen (Fg) and IgG). (Gene Ontology, GO_0031091)

Link: http://amigo.geneontology.org/amigo/term/GO:0031091
Set type: cellular component
Association: gene-cellular component associations from curated gene annotations
Measurement: association by literature curation

Genes (91):
- A2M (alpha-2-macroglobulin)
- PECAM1 (platelet and endothelial cell adhesion molecule 1)
- LOC112694756 (uncharaterized LOC112694756)
- QSOX1 (quiescin sulfhydryl oxidase 1)
- CD36 (CD36 molecule (CD36 blood group))
- STXBP3 (syntaxin binding protein 3)
- APLP2 (amyloid beta precursor like protein 2)
- SERPINA1 (serpin family A member 1)
- TGFB1 (transforming growth factor beta 1)
- VAMP7 (vesicle associated membrane protein 7)
- CYRIB (CYFIP related Rac1 interactor B)
- SERPINE2 (serpin family E member 2)
- TMX3 (thioredoxin related transmembrane protein 3)
- PCYOX1L (prenylcysteine oxidase 1 like)
- ACTN4 (actinin alpha 4)
- THBS2 (thrombospondin 2)
- TOR4A (torsin family 4 member A)
- FBF1 (Fas binding factor 1)
- EGF (epidermal growth factor)
- TMSB4X (thymosin beta 4 X-linked)
- PDGFB (platelet derived growth factor subunit B)
- NHLRC2 (NHL repeat containing 2)
- VEGFA (vascular endothelial growth factor A)
- VWF (von Willebrand factor)
- PROS1 (protein S)
- SYTL4 (synaptotagmin like 4)
- LHFPL2 (LHFPL tetraspan subfamily member 2)
- PIKFYVE (phosphoinositide kinase, FYVE-type zinc finger containing)
- APOOL (apolipoprotein O like)
- VEGFC (vascular endothelial growth factor C)
- PF4 (platelet factor 4)
- FGG (fibrinogen gamma chain)
- ISLR (immunoglobulin superfamily containing leucine rich repeat)
- FGA (fibrinogen alpha chain)
- CD9 (CD9 molecule)
- MAGED2 (MAGE family member D2)
- CLU (clusterin)
- ITGA2B (integrin subunit alpha 2b)
- TGFB2 (transforming growth factor beta 2)
- PCDH7 (protocadherin 7)
- SNCA (synuclein alpha)
- SERPINA5 (serpin family A member 5)
- GAS6 (growth arrest specific 6)
- AHSG (alpha 2-HS glycoprotein)
- LEFTY2 (left-right determination factor 2)
- THBS1 (thrombospondin 1)
- A1BG (alpha-1-B glycoprotein)
- ACTN2 (actinin alpha 2)
- SERPINE1 (serpin family E member 1)
- ACTN1 (actinin alpha 1)
- SLC48A1 (solute carrier family 48 member 1)
- IGF1 (insulin like growth factor 1)
- VEGFB (vascular endothelial growth factor B)
- SELENOP (selenoprotein P)
- ORM1 (orosomucoid 1)
- ITGB3 (integrin subunit beta 3)
- F8 (coagulation factor VIII)
- SERPINF2 (serpin family F member 2)
- MMRN1 (multimerin 1)
- LY6G6F (lymphocyte antigen 6 family member G6F)
- TEX264 (testis expressed 264, ER-phagy receptor)
- OLA1 (Obg like ATPase 1)
- SERPINA3 (serpin family A member 3)
- SOS1 (SOS Ras/Rac guanine nucleotide exchange factor 1)
- VTI1B (vesicle transport through interaction with t-SNAREs 1B)
- PPBP (pro-platelet basic protein)
- F13A1 (coagulation factor XIII A chain)
- GTPBP2 (GTP binding protein 2)
- TREML1 (triggering receptor expressed on myeloid cells like 1)
- STXBP1 (syntaxin binding protein 1)
- SRGN (serglycin)
- SPARC (secreted protein acidic and cysteine rich)
- FERMT3 (FERM domain containing kindlin 3)
- PDGFA (platelet derived growth factor subunit A)
- F5 (coagulation factor V)
- FGB (fibrinogen beta chain)
- KNG1 (kininogen 1)
- PHACTR2 (phosphatase and actin regulator 2)
- CD109 (CD109 molecule)
- TIMP1 (TIMP metallopeptidase inhibitor 1)
- IGF2 (insulin like growth factor 2)
- SCCPDH (saccharopine dehydrogenase (putative))
- ORM2 (orosomucoid 2)
- CYB5R1 (cytochrome b5 reductase 1)
- PLG (plasminogen)
- VEGFD (vascular endothelial growth factor D)
- TGFB3 (transforming growth factor beta 3)
- FN1 (fibronectin 1)
- VPS33B (VPS33B late endosome and lysosome associated)
- SERPING1 (serpin family G member 1)
- APP (amyloid beta precursor protein)
